microRNA set: TCEAL4
Species: Homo sapiens
Database: miEAA, NPInter mature

microRNAs (24):
hsa-miR-1184, hsa-miR-141-3p, hsa-miR-193a-3p, hsa-miR-200a-3p, hsa-miR-202-3p, hsa-miR-20a-3p, hsa-miR-217-5p, hsa-miR-3137, hsa-miR-33a-3p, hsa-miR-33b-3p, hsa-miR-4251, hsa-miR-548a-5p, hsa-miR-548b-3p, hsa-miR-548c-3p, hsa-miR-548d-3p, hsa-miR-548h-5p, hsa-miR-548i, hsa-miR-548j-5p, hsa-miR-548l, hsa-miR-548w, hsa-miR-556-3p, hsa-miR-559, hsa-miR-621, hsa-miR-6835-3p
